complement component C5a receptor activity
Sus scrofa, Gene Ontology annotations

Combining with the C5a product of the complement cascade and transmitting the signal from one side of the membrane to the other to initiate a change in cell activity.

Identifier: GO:0004878
Parent terms: is a opsonin receptor activity; is a complement receptor activity
Aspect: molecular function
Evidence codes: IBA biological aspect of ancestor; IEA electronic annotation

Genes annotated directly (2):
- C5AR2 (complement C5a receptor 2): enables, IBA
- C5AR1 (complement C5a receptor 1): enables, IBA; IEA
